PMC5417597-pone.0176679.s006.xlsx-Tumor MLL Vs Control-Unnamed 1 KMT2A
Homo sapiens, Enrichr library Rummagene transcription factors

Study: PMC5417597
Set type: gene sets mined from supplementary tables of open-access papers
Resource: https://rummagene.com/

Genes (1481):
A4GALT, ABCA1, ABCC1, ABCC8, ABCG1, ACE2, ACKR2, ACKR3, ACOX1, ACTA2, ACTB, ACTL6A, ACVR1, ACVRL1, ADA, ADAM15, ADAM17, ADAMTS12, ADGRF5, ADIPOQ, ADIPOR1, ADM, ADORA2A, ADORA2B, ADORA3,
ADRA1A, ADRA1B, ADRA1D, ADRB3, AEBP1, AGA, AGER, AGO2, AGT, AGTR1, AHI1, AHR, AIF1, AIM2, AIMP1, AKAP12, AKIRIN2, AKR1B1, AKT1, ALB, ALCAM, ALDH1A2, ALDH2, ALKBH5, ALOX12,
ALOX15, ALOX15B, ALOX5, AMBP, AMER1, ANG, ANGPT1, ANGPT2, ANKRD17, ANKRD42, ANPEP, ANXA1, APC, APCS, APOA1, APOE, APP, AQP1, AR, AREG, ARF6, ARHGAP21, ARID4A, ARNT, ARRB1,
ARRB2, ASXL1, ASXL2, ATF1, ATF2, ATF3, ATF4, ATF6, ATG16L1, ATIC, ATM, ATN1, ATP7B, ATP8A2, ATR, AZGP1, B2M, B3GNT2, B4GALT1, BAG1, BAK1, BANP, BARD1, BAX, BCL10,
BCL2A1, BCL2L1, BCL2L11, BCL2L12, BCL3, BCL6, BCL6B, BDNF, BGN, BICC1, BID, BIRC2, BIRC3, BIRC5, BMI1, BMP15, BMP2, BMP4, BMP6, BMPR1A, BMPR2, BMX, BNIP3L, BOK, BRAF,
BRCA1, BRCA2, BRD2, BRD4, BRD7, BRD8, BRMS1, BSCL2, BSG, BTC, BTG2, BTK, BTNL2, C1QA, C3, C3AR1, C5, C5AR1, C5AR2, C6, C7, C9, CACNA1C, CALCA, CALR,
CAMK2D, CAMK2N2, CAMP, CARD11, CARM1, CASP1, CASP2, CASP4, CASP5, CASP8, CAT, CAV1, CBFB, CBL, CBX3, CBX4, CBX5, CCL1, CCL11, CCL13, CCL18, CCL19, CCL2, CCL22, CCL3,
CCL3L1, CCL3L3, CCL5, CCL8, CCN1, CCN2, CCN5, CCN6, CCND1, CCNE1, CCNK, CCR1, CCR2, CCR5, CD14, CD160, CD163, CD180, CD2, CD200, CD24, CD244, CD247, CD28, CD300LD,
CD38, CD3E, CD40, CD40LG, CD44, CD46, CD5, CD86, CD8A, CDC27, CDCA7L, CDH1, CDH11, CDK2, CDK4, CDK5, CDK8, CDK9, CDKN1A, CDKN1C, CDKN2A, CDKN2B, CEACAM1, CEACAM5, CEACAM6,
CEACAM7, CEBPA, CEBPB, CEBPD, CEBPE, CELF1, CERS2, CFB, CFLAR, CGAS, CHADL, CHEK1, CHEK2, CHFR, CHI3L1, CHRFAM7A, CHRNA3, CHRNA7, CHUK, CIP2A, CITED1, CLCA2, CLCN5, CLDN1, CLDN2,
CLDN7, CLEC11A, CLEC4G, CLEC7A, CLOCK, CNOT7, CNR1, CNR2, COCH, COL18A1, COL1A1, COL4A1, COL4A3, COL9A1, COMMD1, COMMD3-BMI1, COPS5, CORT, CR1, CR1L, CREB1, CREBBP, CREM, CRY1, CRY2,
CSF1, CSF1R, CSF2, CSF3, CSK, CSNK2A1, CSNK2A3, CST5, CTBP1, CTBP2, CTLA4, CTNNB1, CTSB, CTSC, CTSE, CTSK, CTSS, CUL1, CUX1, CX3CL1, CXCL1, CXCL10, CXCL12, CXCL2, CXCL3,
CXCL5, CXCL6, CXCR2, CXCR3, CXCR4, CYBA, CYBB, CYP1A1, CYP1A2, CYP1B1, CYP2E1, CYP2J2, CYP4F3, CYP51A1, DACH1, DCN, DDIT3, DDR1, DDX17, DDX5, DEF6, DEPTOR, DGCR8, DHX9, DICER1,
DIO2, DKK1, DLC1, DLX3, DLX4, DMD, DMTF1, DNAH8, DNAJA3, DNAJB4, DNASE2, DNMT1, DNMT3A, DNMT3B, DOCK8, DPY30, DSP, DTX1, DUSP1, DUSP10, DVL2, DYRK1A, DYSF, E2F1, E2F2,
E2F3, E2F4, E2F5, E2F6, E2F7, E2F8, EBF1, EBI3, ECSIT, EDN1, EDN3, EDNRA, EEF1A2, EFNA1, EFNA2, EFNA3, EFNA4, EFNA5, EGF, EGFR, EGLN1, EGR1, EGR2, EIF2AK2, EIF2AK3,
EIF3E, EIF4E, EIF4EBP2, EIF4G1, EIF5A, EIF5AL1, ELAVL1, ELF3, ELK1, ELK3, ENG, ENPP2, ENTPD1, EP300, EP400, EPAS1, EPHB6, EPHX2, EPO, ERBB2, ERBB3, ERBB4, ERCC1, EREG, ERG,
ERN1, ERP29, ERRFI1, ESR1, ESR2, ESRRG, ETS1, ETS2, ETV1, ETV4, ETV5, ETV6, EZH2, F10, F2, F2R, F2RL1, F3, F7, FABP4, FADD, FAM3B, FANCC, FAS, FASLG,
FASN, FAT1, FBN1, FBXO32, FBXO42, FCER1G, FCER2, FCGR1A, FCGR1BP, FCGR2A, FCGR2B, FCGR2C, FCMR, FES, FGF1, FGF13, FGF16, FGF19, FGF2, FGF4, FGF7, FGF9, FGFR1, FGFR2, FGFR4,
FH, FLI1, FLT3, FLT3LG, FN1, FOLR1, FOS, FOSB, FOSL1, FOXA1, FOXA2, FOXD3, FOXF1, FOXF2, FOXH1, FOXL2, FOXM1, FOXN1, FOXO1, FOXO3, FOXO4, FOXP1, FOXP3, FRMD6, FSTL1,
FYB1, FZD9, GAB1, GAB2, GAB4, GABPA, GADD45A, GADD45B, GADD45G, GAPDH, GAS6, GAST, GATA1, GATA3, GDF15, GDF2, GFI1, GJA1, GLI1, GLI2, GLIS2, GMNN, GNA12, GNA13, GNA15,
GNAI2, GNAI3, GNB1, GNB2, GNL2, GPC1, GPI, GPR84, GPS2, GPX1, GRB2, GRN, GRP, GSC, GSK3A, GSK3B, GSTP1, H2AX, HAND2, HAS1, HBEGF, HCAR2, HCAR3, HDAC1, HDAC10,
HDAC2, HDAC3, HDAC4, HDAC5, HDAC6, HDAC9, HEXIM1, HGF, HHEX, HIC1, HIF1A, HIF3A, HINT1, HLX, HMGA1, HMGB1, HMOX1, HNF1B, HNF4A, HNRNPA2B1, HNRNPAB, HNRNPU, HOXA10, HOXA3, HOXA7,
HOXC6, HOXC8, HOXD10, HOXD3, HRAS, HRG, HSD11B1, HSF1, HSP90AA1, HSP90AA4P, HSP90B1, HSP90B2P, HSPA9, HSPB8, HSPD1, HTATIP2, HTR7, HTT, ICAM1, ICMT, ICOS, ID2, ID3, ID4, IDH1,
IDH2, IDO1, IFIH1, IFNA1, IFNA10, IFNA13, IFNA14, IFNA16, IFNA17, IFNA2, IFNA21, IFNA4, IFNA5, IFNA6, IFNA7, IFNA8, IFNAR1, IFNAR2, IFNB1, IFNE, IFNG, IFNGR1, IFNK, IFNL1, IFNL2,
IFNL3, IFNLR1, IFT57, IGF1, IGF2, IGFBP2, IGFBP3, IGFBP5, IKBKB, IKBKE, IKBKG, IKZF1, IL10, IL10RA, IL11RA, IL12A, IL12B, IL13, IL15, IL16, IL17A, IL17B, IL17C, IL17D, IL17F,
IL17RA, IL17RB, IL18, IL18RAP, IL19, IL1A, IL1B, IL1R1, IL1RN, IL2, IL21, IL22, IL23A, IL27, IL2RG, IL3, IL33, IL33R, IL36B, IL36R, IL4, IL4I1, IL5, IL6, IL6R,
IL6ST, IL7, IL9, ILK, INHA, INHBA, INHBB, INS, INSIG1, INSR, IRAK4, IRF1, IRF2, IRF3, IRF4, IRF5, IRF6, IRF7, IRF8, IRF9, IRS1, ITGA1, ITGA3, ITGA4, ITGA5,
ITGA6, ITGAL, ITGAM, ITGAV, ITGB1, ITGB2, ITGB3, ITGB4, ITGB6, ITK, JAG1, JAG2, JAK1, JAK2, JAK3, JUN, JUNB, JUND, KAT2A, KAT2B, KCNA3, KCNE3, KDM1A, KDM2B, KDM5A,
KDM5B, KDM6B, KDR, KEAP1, KHDRBS1, KITLG, KLF10, KLF2, KLF3, KLF4, KLF5, KLF6, KLK5, KMT2D, KMT2E, KRAS, KRT17, L1CAM, LAMA5, LAMC1, LATS2, LBP, LCK, LCN2, LDB1,
LDLR, LECT2, LEF1, LEP, LEPR, LETMD1, LGALS1, LGALS3, LGALS3BP, LGR4, LHX1, LHX2, LHX6, LIF, LILRA1, LILRA2, LILRA3, LILRA4, LILRA6, LILRB1, LILRB2, LILRB5, LIN28A, LIPE, LIPG,
LITAF, LMNA, LMNB1, LOXL2, LPAR2, LPIN1, LPL, LRIG1, LRP1, LRRK2, LTB, LTB4R, LTBR, LUM, LY86, LYL1, LYN, MACROH2A1, MAD2L1, MAML1, MAP2K1, MAP2K2, MAP2K3, MAP2K4, MAP2K5,
MAP2K6, MAP2K7, MAP3K1, MAP3K14, MAP3K3, MAP3K4, MAP3K5, MAP3K7, MAP3K8, MAPK1, MAPK10, MAPK12, MAPK13, MAPK14, MAPK3, MAPK7, MAPK8, MAPK8IP1, MAPK9, MAPKAPK2, MAPT, MARCO, MAVS, MAX, MBD1,
MBD2, MC4R, MDM2, MDM4, MECOM, MED1, MED28, MEF2C, MEF2D, MEFV, MEIS1, MELK, MEN1, MEOX2, MET, MGP, MIF, MITF, MKNK1, MMP1, MMP12, MMP13, MMP14, MMP2, MMP3,
MMP9, MNDA, MOG, MPZ, MRC1, MRTFA, MRTFB, MSC, MSR1, MST1, MST1L, MST1R, MSTN, MTA1, MTA3, MTOR, MTPN, MTTP, MTUS1, MUC1, MUC2, MUC4, MVP, MXI1, MYB,
MYBBP1A, MYBL2, MYCN, MYCT1, MYD88, MYOC, MYOCD, MYOD1, NAB2, NAMPT, NBEAL2, NCF1, NCF1B, NCF1C, NCF4, NCKAP1L, NCOA1, NCOA3, NCR1, NCR3, NCSTN, NDN, NDP, NDRG1, NDST2,
NDUFA13, NEDD9, NEK6, NET1, NEUROG1, NFAT5, NFATC2, NFE2L2, NFKB1, NFKB2, NFKBIA, NFKBIB, NFKBIE, NFYA, NFYB, NGF, NGFR, NHLH2, NKX2-1, NKX2-3, NKX3-1, NLRC4, NLRP12, NLRP3, NLRX1,
NME1, NOD1, NOD2, NODAL, NOG, NOS2, NOS3, NOTCH1, NOTCH3, NOX1, NOX4, NPC1, NPC1L1, NPC2, NPFF, NPM1, NPPA, NQO1, NQO2, NR1H2, NR1H3, NR3C1, NR3C2, NR4A1, NRAS,
NREP, NRG1, NRIP1, NSD2, NT5E, NTN1, NTRK1, NTRK2, NUCLEOLIN, NUMB, NUPR1, OBSCN, OGA, OGG1, OLR1, OPRK1, OPRM1, ORMDL3, OSCAR, OSM, OSTM1, P2RX4, P2RX7, P2RY14, P2RY2,
P2RY4, PA2G4, PADI2, PAF1, PAK1, PAPPA, PARG, PARP1, PARP9, PAX3, PAX5, PAX7, PBRM1, PBX2, PCSK1, PCYT1A, PDCD1, PDCD4, PDE4B, PDGFB, PDGFRB, PDLIM2, PDX1, PEA15, PECAM1,
PEX5L, PF4, PF4V1, PGF, PGK1, PGR, PHB1, PHF1, PHF8, PIAS2, PIK3CA, PIK3CD, PIK3CG, PIK3R1, PIK3R2, PILRB, PIM1, PIN1, PIP5K1B, PITX1, PIWIL2, PKD1, PLA2G10, PLA2G2A, PLA2G2D,
PLA2G4A, PLA2G5, PLA2G6, PLAA, PLAG1, PLAT, PLAU, PLAUR, PLCD1, PLCE1, PLCG1, PLCG2, PLG, PLIN5, PML, PMP22, PNPT1, PON1, POR, POU2F2, POU5F1, POU5F1B, PPARA, PPARD, PPARG,
PPARGC1A, PPID, PPIF, PPM1A, PPP1CC, PPP1R13L, PPP1R15A, PPP3CA, PPRC1, PPT1, PRDM1, PRDM16, PRDX1, PRDX2, PRF1, PRKAA1, PRKAA2, PRKAG3, PRKCA, PRKCB, PRKCD, PRKCE, PRKCI, PRKCQ, PRKD1,
PRL, PRMT2, PRNP, PROC, PROCR, PROX1, PRTN3, PSEN1, PSEN2, PSENEN, PSG1, PSG3, PSG4, PSG6, PSG7, PSG8, PSG9, PSMD10, PTAFR, PTEN, PTGDR2, PTGER2, PTGER4, PTGES, PTGIR,
PTGS1, PTGS2, PTH, PTH1R, PTHLH, PTK2, PTK2B, PTP4A3, PTPN1, PTPN11, PTPN2, PTPN6, PTPRC, PTPRE, PTPRJ, PTTG1, PTTG2, PTTG3P, PTX3, PYCARD, PYHIN1, RAB1B, RAB1C, RABL6, RAC1,
RAC2, RACK1, RAD21, RAF1, RALA, RALBP1, RAP1B, RAP1BL, RAPGEF1, RAPSN, RARA, RASSF1, RASSF3, RASSF6, RB1, RBCK1, RBL1, RBL2, RBPJ, RDH8, RECK, REL, RELA, RELB, RET,
RETN, RETNLB, RGCC, RGS10, RHOA, RHOB, RIGI, RIPK1, RIPK2, RIPK3, RNASE1, RNASE2, RNASE3, RNASEL, RND3, RNF187, RNF34, ROCK1, ROR1, RORC, RPS6KA5, RPS6KB1, RPS6KB2, RPSA, RPSA2,
RRM2B, RRP1B, RTKN, RTN4, RUNX1, RUNX2, RUNX3, RUVBL1, RUVBL2, S100A4, S100A6, S100A7, S100A7A, S100A7P3, S100A8, S100A9, S1PR1, S1PR2, S1PR3, SAA1, SAA2, SAMSN1, SASH1, SATB1, SCAP,
SCARB1, SCGB1A1, SCUBE3, SCX, SDCBP, SEL1L, SELE, SELENOS, SELL, SELP, SELPLG, SEMA3F, SEMA7A, SERPINB2, SERPINC1, SERPIND1, SERPINE1, SERPINE2, SERPINF1, SET, SETSIP, SFRP1, SFRP4, SFTPA1, SFTPA2,
SGK1, SGPL1, SHC1, SHH, SIAH2, SIGIRR, SIN3A, SIN3B, SIRPA, SIRT2, SIRT3, SIX5, SKI, SKIL, SLC12A2, SLC16A2, SLC16A3, SLC9A3, SLPI, SMAD3, SMAD4, SMAD7, SMARCA2, SMARCA4, SMARCB1,
SMO, SMOC2, SMPD2, SMURF1, SNAI1, SNAI2, SNCA, SND1, SOAT1, SOCS1, SOCS3, SOCS6, SOD2, SOX1, SOX10, SOX11, SOX2, SOX3, SOX4, SOX9, SP1, SP3, SPARC, SPDEF, SPHK1,
SPHK2, SPI1, SPIB, SPP1, SPRY1, SPRY2, SPRY4, SRC, SREBF1, SREBF2, SRF, SRSF1, SRSF2, SRSF3, SSRP1, ST8SIA1, STAP2, STAT1, STAT2, STAT3, STAT4, STAT5A, STAT5B, STAT6, STING1,
STK11, STK3, STK40, STMN1, STRA6, STUB1, STX11, SUMO2, SUMO3, SUPT16H, SUV39H1, SYK, SYVN1, TAB1, TAB2, TAC1, TAC4, TAF4, TAF4B, TAF6, TAL1, TANK, TARBP2, TBK1, TBX1,
TBX2, TBX21, TBX5, TBXA2R, TCF3, TCF7, TCF7L2, TEAD2, TEAD4, TEK, TERT, TET2, TEX11, TF, TFAM, TFAP2A, TFAP4, TFDP1, TFDP3, TFPI, TFRC, TGFA, TGFB1, TGFB2, TGFB3,
TGFBR2, TGM2, THBD, THBS1, THBS4, THPO, THRA, THRB, THY1, TIA1, TICAM1, TICAM2, TIMP1, TIMP3, TIPE2, TIRAP, TLCD3A, TLR1, TLR2, TLR3, TLR4, TLR5, TLR6, TLR7, TLR8,
TLR9, TLX1, TMBIM6, TMSB4X, TNC, TNF, TNFAIP3, TNFRSF10A, TNFRSF10B, TNFRSF10C, TNFRSF10D, TNFRSF11A, TNFRSF14, TNFRSF17, TNFRSF18, TNFRSF1A, TNFRSF1B, TNFRSF9, TNFSF10, TNFSF11, TNFSF12, TNFSF12-TNFSF13, TNFSF13B, TNFSF14, TNFSF15,
TNFSF9, TNK1, TNNI3, TOB1, TOPBP1, TOPORS, TP53, TP63, TP73, TRA2B, TRADD, TRAF2, TRAF3, TRAF3IP2, TRAF6, TRAIP, TREM1, TREM2, TREX1, TRIB1, TRIB3, TRIM21, TRIM24, TRIM29, TRPA1,
TRPC4AP, TRPS1, TRPV2, TRPV4, TRRAP, TSC2, TSC22D1, TSC22D3, TSLP, TWIST1, TWIST2, TXN, TYR, TYRO3, TYROBP, UBD, UBE3A, UCHL5, UCN, UCP1, UCP2, UGCG, ULBP1, ULBP2, ULBP3,
UNC5B, UPF2, URI1, USP18, USP41P, USP7, UTS2R, UXT, VAV1, VAV2, VAV3, VCAM1, VCAN, VCP, VEGFA, VEGFB, VEGFC, VHL, VIM, VIP, VIPR1, VSIR, VTN, WLS, WNT1,
WNT3A, WNT4, WNT5A, WNT7A, WNT7B, WSB1, WT1, WWTR1, XBP1, XDH, YAP1, YBX1, YES1, YY1, ZAP70, ZBED6, ZBP1, ZBTB16, ZBTB17, ZBTB32, ZBTB33, ZBTB7A, ZBTB7B, ZC3H12A, ZEB1,
ZEB2, ZFP36, ZMIZ2, ZMYND10, ZNF148, ZXDC
